Gene list: Mitral atresia
Species: Homo sapiens
Database: Enrichr library Rare Diseases GeneRIF ARCHS4 Predictions
Set type: genes associated with a disease
Resource: https://www.ncbi.nlm.nih.gov/gene/about-generif

Genes (199):
ABL1 AC013461.1 ACTN1 ACTN2 ACTN4 ADCY6 ADD1 ADGRA2 AFAP1 AFF4 AKT1 ALPK2 ANKRD1 ANKRD52 ANXA6 ARHGAP35 ARHGEF17 ATN1 ATP2A2 ATP2B4 BCAR1 BCL9L BLTP2 CAPN2 CASQ2
CAVIN1 CD151 CD248 CDC42BPB CHPF2 CIC CKAP4 CLIC4 CNOT12 COL12A1 COL16A1 COL18A1 COL1A1 COL4A2 COL5A1 COL5A2 COL6A1 COL6A2 COL6A3 CRIM1 CRTAP CTIF CTNNA1 DAPK3 DDR2
DKK3 DLST DYNC1H1 ECE1 EFEMP2 EHD2 EMILIN1 EPAS1 EVC EXT1 FAM168B FHL2 FHOD3 FKBP10 FLNA FN1 FRMD6 FSTL1 GANAB GAS6 GBF1 GPC1 H6PD HDLBP HEG1
HRC HSPB7 HUWE1 IGFBP4 INPPL1 ITGB1 JCAD JPH2 KANK2 KDM5C KIF13A KIF1C KIRREL1 LAMA2 LAMA4 LAMB1 LAMB2 LAMC1 LDB3 LIMS2 LMNA LMO7 LOXL1 LOXL2 LRP1
LTBP1 LTBP2 MACF1 MAP4 MAP7D1 MAPKAPK2 MEGF8 MFGE8 MFN2 MICAL2 MMP14 MPRIP MRC2 MXRA7 MXRA8 MYH9 MYL3 MYL9 MYO1C MYOF MYOM1 MYOZ2 MYZAP NCOR2 NDST1
NEK7 NFE2L1 NIBAN2 NID1 NID2 NOTCH2 OGDH OSMR PALLD PALM2AKAP2 PARVA PCDHGB5 PDGFRB PDLIM5 PIP5K1C PLN PLXNA1 PLXNB2 POFUT2 POPDC2 PPP1R12B PPP1R12C PRKACA PXDN RAB11FIP5
RAI1 RHOQ RP11-958N24.1 RPS6KA2 RYR2 SAMD4A SBF1 SCAF1 SCARF2 SCN5A SEC61A1 SELENON SERPINH1 SETD7 SH3PXD2A SHC1 SKI SLC12A4 SLC41A1 SMTN SNX33 SPTAN1 SPTBN1 SUPT6H SVIL
SYDE1 SYNPO TAGLN TAOK2 TEAD1 THSD4 TIMP2 TLN1 TNS1 TNS2 TOM1L2 TPM2 TPM4 TRAM2 TRIO TRIP12 TSPAN9 UBR4 VASN VCL WDR1 ZBTB47 ZC3H7B ZCCHC24
